# EphB1 (EPH receptor B1)

Organism: Homo sapiens
Source: KEA3, NetworKIN library
Content: substrates predicted by NetworKIN

Predicted substrates (67):
- ACP1 (acid phosphatase 1)
- ADD2 (adducin 2)
- BCAR1 (BCAR1 scaffold protein, Cas family member)
- BLK (BLK proto-oncogene, Src family tyrosine kinase)
- CBL (Cbl proto-oncogene)
- CD247 (CD247 molecule)
- CD3E (CD3 epsilon subunit of T-cell receptor complex)
- DNM1 (dynamin 1)
- DOK1 (docking protein 1)
- DOK2 (docking protein 2)
- EFNB1 (ephrin B1)
- EFNB2 (ephrin B2)
- EGFR (epidermal growth factor receptor)
- EPHA1 (EPH receptor A1)
- EPHA2 (EPH receptor A2)
- EPHA3 (EPH receptor A3)
- EPHA4 (EPH receptor A4)
- EPHA5 (EPH receptor A5)
- EPHA7 (EPH receptor A7)
- EPHA8 (EPH receptor A8)
- EPHB1 (EPH receptor B1)
- EPHB3 (EPH receptor B3)
- EPHB4 (EPH receptor B4)
- EPHB6 (EPH receptor B6)
- ERBB2 (erb-b2 receptor tyrosine kinase 2)
- ERBB3 (erb-b2 receptor tyrosine kinase 3)
- FGR (FGR proto-oncogene, Src family tyrosine kinase)
- FOXG1 (forkhead box G1)
- FRS2 (fibroblast growth factor receptor substrate 2)
- FYN (FYN proto-oncogene, Src family tyrosine kinase)
- GRB10 (growth factor receptor bound protein 10)
- GRB14 (growth factor receptor bound protein 14)
- GRB2 (growth factor receptor bound protein 2)
- GRIN2B (glutamate ionotropic receptor NMDA type subunit 2B)
- GRM1 (glutamate metabotropic receptor 1)
- INSR (insulin receptor)
- IRS1 (insulin receptor substrate 1)
- KDR (kinase insert domain receptor)
- KIRREL1 (kirre like nephrin family adhesion molecule 1)
- LCK (LCK proto-oncogene, Src family tyrosine kinase)
- LCP2 (lymphocyte cytosolic protein 2)
- LYN (LYN proto-oncogene, Src family tyrosine kinase)
- MAP2K1 (mitogen-activated protein kinase kinase 1)
- MSL2 (MSL complex subunit 2)
- NCK1 (NCK adaptor protein 1)
- NCK2 (NCK adaptor protein 2)
- NFKBIA (NFKB inhibitor alpha)
- NGEF (neuronal guanine nucleotide exchange factor)
- NRP1 (neuropilin 1)
- PARD3 (par-3 family cell polarity regulator)
- PDGFRB (platelet derived growth factor receptor beta)
- PIK3C3 (phosphatidylinositol 3-kinase catalytic subunit type 3)
- PIK3CA (phosphatidylinositol-4,5-bisphosphate 3-kinase catalytic subunit alpha)
- PIK3R1 (phosphoinositide-3-kinase regulatory subunit 1)
- PXN (paxillin)
- RASA1 (RAS p21 protein activator 1)
- SEMA3C (semaphorin 3C)
- SLC9A9 (solute carrier family 9 member A9)
- SLIT3 (slit guidance ligand 3)
- SRC (SRC proto-oncogene, non-receptor tyrosine kinase)
- STMN3 (stathmin 3)
- TIAM1 (TIAM Rac1 associated GEF 1)
- TNIK (TRAF2 and NCK interacting kinase)
- VAV1 (vav guanine nucleotide exchange factor 1)
- VAV2 (vav guanine nucleotide exchange factor 2)
- VAV3 (vav guanine nucleotide exchange factor 3)
- YES1 (YES proto-oncogene 1, Src family tyrosine kinase)
